# hepatorenocardiac degenerative fibrosis

Organism: Homo sapiens
Source: GenCC gene-disease validity submissions

Genes (1):
- TULP3 (TUB like protein 3): moderate (autosomal recessive, Ambry Genetics); strong (autosomal recessive, Labcorp Genetics (formerly Invitae)) PMID:35397207; strong (autosomal recessive, PanelApp Australia) PMID:35397207; supportive (autosomal recessive, Orphanet) PMID:35397207 PMID:40579123

Identifier: MONDO:0859254
